Organism: Mus musculus
Source: Gene Ontology annotations
Aspect: molecular function
Evidence codes: IBA biological aspect of ancestor; IDA direct assay; IEA electronic annotation

Genes annotated directly (2):
- Dtd1: enables, IBA
- Dtd2: enables, IDA PMID:29410408; IBA; IEA

GO term: D-tyrosyl-tRNA(Tyr) deacylase activity
Catalysis of the reaction: D-tyrosyl-tRNATyr + H2O = D-tyrosine + tRNATyr. Removal of a D-tyrosine from a charged tRNA(Tyr).
Identifier: GO:0051500
Parent terms: is a D-aminoacyl-tRNA deacylase activity
